hydroxymethylbilane synthase activity
Drosophila melanogaster, Gene Ontology annotations

Catalysis of the reaction: H2O + 4 porphobilinogen = hydroxymethylbilane + 4 NH4.

Identifier: GO:0004418
Parent terms: is a transferase activity, transferring alkyl or aryl (other than methyl) groups
Aspect: molecular function
Evidence codes: IBA biological aspect of ancestor; IEA electronic annotation; ISS sequence or structural similarity

Genes annotated directly (1):
- Hmbs (Hydroxymethylbilane synthase): enables, IEA; ISS; IBA
